Organism: Rattus norvegicus
Source: Rat Genome Database disease ontology annotations
Evidence codes: IDA direct assay; IEP expression pattern; IMP mutant phenotype; ISO sequence orthology

Genes annotated directly (18):
- Xbp1 (X-box binding protein 1): treatment, IEP PMID:31836774
- Serpinc1 (serpin family C member 1): treatment, ISO PMID:18458955
- F3 (coagulation factor III, tissue factor): IEP PMID:19458308
- Fgf10 (fibroblast growth factor 10): ISO PMID:31431501 | treatment, ISO PMID:31431501
- Pecam1 (platelet and endothelial cell adhesion molecule 1): ISO PMID:22101032
- Serpinh1 (serpin family H member 1): disease progression, IEP PMID:12691502 | treatment, IEP PMID:32585450; IMP PMID:12911538; ISO PMID:15458466
- Serpine1 (serpin family E member 1): ISO PMID:25530106
- Ccl2 (C-C motif chemokine ligand 2): treatment, ISO PMID:23032084
- Tnfaip6 (TNF alpha induced protein 6): treatment, IMP PMID:22912904
- Dnmt1 (DNA methyltransferase 1): IEP PMID:25256793
- Col3a1 (collagen type III alpha 1 chain): disease progression, IEP PMID:12691502 | treatment, IEP PMID:12911538
- F10 (coagulation factor X): IEP PMID:19458308
- Ager (advanced glycosylation end product-specific receptor): treatment, IDA PMID:19759273
- Ace (angiotensin I converting enzyme): treatment, IMP PMID:15770604; ISO PMID:19270231
- Tgfb1 (transforming growth factor, beta 1): ISO from CTD PMID:17199790 | treatment, IEP PMID:28190234
- Ccn2 (cellular communication network factor 2): treatment, IEP PMID:32585450
- Ern1 (endoplasmic reticulum to nucleus signaling 1): treatment, IMP PMID:31836774
- F5 (coagulation factor V): IEP PMID:19458308

Disease: Peritoneal Fibrosis
Disorder characterized by a wide range of structural changes in PERITONEUM, resulting from fibrogenic or inflammatory processes. Peritoneal fibrosis is a common complication in patients receiving PERITONEAL DIALYSIS and contributes to its gradual decrease in efficiency.
Identifier: DOID:9002488
Synonyms: Encapsulating Peritoneal Scleroses; Encapsulating Peritoneal Sclerosis; Peritoneal Fibroses; Peritoneal Fibrosing Syndrome; Peritoneal Fibrosing Syndromes; Peritoneal Scleroses
Parent terms: is a Fibrosis; is a Peritoneal Diseases
